Kinase: ERBB3 (erb-b2 receptor tyrosine kinase 3)
Species: Homo sapiens
Database: KEA3, prePPI library
Content: binding partners predicted by PrePPI

Interacting proteins (1421):
HOXA1 MED1 FRK DCLK1 VSX1 FEM1B LCP2 CCL11 ATP7B ASAP2 PEBP1 APP PTGES3 B4GALNT2 ANKRD35 LAMA1 SPEG CDKL3 UBE3A CDK16 TGFBR2 CCL2 SFN NEU2 WNK4
PXK TSSK3 UACA PARP1 MSX1 ARHGDIA NTRK3 BTK PIK3CA ATM ALDOB ABI2 PPARG RIPK1 PPP1R12A HRG CD226 YWHAG FGFR4 BCL2L11 ERBB4 GRB14 NKX3-1 FARP2 P4HA2
ALS2 CNTN2 POU4F1 GRK2 ABL2 HOXB2 ITGA6 PLEKHA1 MIB1 IL6ST CD80 PRKCE GNAS SGK2 MAP3K10 BCORL1 PRKCH STK11 RASA1 MAP3K13 MAP4K4 MRPS27 MSH2 PLG ONECUT2
F3 ABTB3 ANKRD55 NCK1 ABTB2 SOX10 DOK4 CAMK2A RGS14 SOS1 CASP3 EGF LMTK3 DDR2 CDKN2C PTPRJ NFKBIA RGS9BP BAIAP2L1 HIPK3 RNF41 CSF1R ESRP2 GATA4 CHRNB2
KANK2 PIK3R3 CSNK1G1 PA2G4 NECTIN2 NRARP HTR2B POU4F3 LHX3 NEB RARA ACVR1C ABL1 CHRNA1 PRKD3 XRCC1 NRTN EFNA1 POU2F3 SCUBE1 NTF3 NKX2-1 BCAT2 MAP3K21 SCN2B
SHH REPS2 SHROOM1 HOXA3 NCOR1 LYN DDR1 CAT GIPR EDN3 AGRN SIX1 VRK3 FOXA2 MAPK13 LRIG1 SPRY2 SCN8A FGFR3 AGAP6 TBX1 TNS2 ESPNL BMP7 ANKRD50
APBB1 SCN3B PCLO BCL11B NRBP2 OTP BARX2 GAB2 UCP2 F11 DNAJA3 SPTA1 EPO PRKAR1B MPZL1 G6PC1 GAS7 EPHB6 SFRP1 NODAL CTTNBP2 PTPN2 NCOA3 CSNK2A1 MMP14
PRKAG2 KANK4 MAST1 MPZL2 TP53 CACNB4 SHC2 EPHA5 AKT1 PACSIN2 BARHL2 JAK1 APC MSX2 GIT2 EBF4 PRKACG PSEN1 GAB1 VTCN1 TNK2 EPS8L1 TIE1 CCND1 ATXN1
B3GLCT USF2 MSN STK38 CAV1 DAB1 RELN CACNA1S CSNK2A2 BLK PARD6B WWC1 PLK1 ANKEF1 ANKRD13A PRKCA SEMA3F ARHGEF18 CDKL1 MAP2K5 PINK1 TAF4 CBL MTPN DAPK1
SMURF1 ANKRD46 HLA-DPA1 SOCS3 LATS1 ZAP70 IRS1 EIF2AK3 ULK2 EPHA10 PITX1 CADM3 NKX6-1 GP6 CASP8 ABI3 SPN WNK2 RXRA SMARCC1 F12 PROP1 NEK11 BCL3 ROS1
EDN1 MYH7 LRRK1 SIRPG CDKN2A RPS6KA3 TSSK1B NFASC ZFHX3 ASB4 SYK AXL CIDEA ASCL2 TNFSF11 PDGFB IGLC7 EPB41L5 RPL24 SOCS2 SLA2 IGFBP1 ARHGAP6 MIA3 FGFR1
TRAF5 PLEKHA7 JUN ACVR2B SLITRK1 HEPACAM TUBB8 ANK3 ASB6 FLNA MXRA8 FGF3 PLCE1 GPAT4 SCYL3 PRKCQ SQSTM1 IGF1R PHB2 MNX1 BMX POU3F3 LIMK2 VSTM4 PLK4
CSK PTPN1 IL33R HRAS AKAP1 MTOR TRPV5 STAT5B SOX6 BCL2 ILK FGR NCAM1 DIPK1C PACSIN3 GRK6 VEGFA RNASEL PRKX FAF1 PIK3R2 CUL3 SH3PXD2B HTR1B DIPK1B
OXT TP63 STK36 BCL6 FEM1A CAMKV MRPS17 SHANK1 KSR2 GRK5 GRB10 PTK6 POU3F4 TP53BP2 EIF4EBP1 DSP ALB HDAC5 KNG1 UNC13D PSMD9 TNKS ITGB3 BMP10 CAPN1
ZDHHC17 PAK4 SSR1 NFKB1 DRD2 GCM1 C1QTNF2 HNRNPH2 MUSK ARRB1 PDPK1 SLC37A1 MOK NKX2-8 TREM2 HES3 TXK CDC42BPG WWOX FGF4 PODXL ANKMY2 CNTN4 SOCS5 GJA8
AR IRAK2 DEAF1 IGSF11 SOX5 SIRT1 TUFM PTPRA ASB14 ANKRD13C ANKRD61 AQP2 RPS6KA2 GRHL3 ELF3 ULK3 SNCAIP ANKRD65 LRPPRC SYNJ1 PDGFRB PEA15 SMO HECTD1 IRS2
LGALS1 TMPRSS6 NAB2 ZDHHC13 ANKRD30A HOXA13 TRGV3 RPS6KL1 DLG3 ADIPOQ ANKRD13B PPARD BMPR2 GSN DSCAM VDR ULK1 LIN7C LGI4 DLL3 TYRO3 NF1 STK4 MAP3K5 MC4R
SLC2A4 NPHP1 NDFIP2 BAZ1B ONECUT1 MAPK8 NRCAM EDN2 AGAP1 GRK1 GCLM CLN3 COBL FRS3 RIN1 USF1 PCSK5 GRK4 MAPK8IP3 ARRB2 BAIAP2 ARHGAP42 CX3CL1 PLD2 MAPK10
EPS8L2 STXBP4 BARD1 HGF CASP7 OSBPL1A ARAP3 TREML1 HOXB1 CDK5 PHLPP1 CDC37 EPHA4 BAIAP2L2 AKT3 ROBO1 TSSK4 GAA RPS6KA6 BMAL1 WNT6 MAPK9 ANKRD37 FOXO1 SOCS6
AGAP5 ASB8 TTN MAP3K6 DYRK1B HNF4A NFKB2 TYK2 PTK2 PRKD1 NR1D1 LHX8 BCL2L1 ITK TRPC1 ASB1 BMP2 EGR1 YBEY TGFBI SOX9 RPS6KA5 CHUK IL1B EPS8
SMAD3 OTOR CLNK POU6F1 AGO2 STK35 ABTB1 ANKRD31 PRKAR2A PLP1 PCYT1B ANKRD10 PKN3 VAV2 PKD1 RPS6KB1 IGFBP3 PTGDS RNF31 ADORA2A BAG5 VCAM1 SOD1 PSKH1 IL23A
PAFAH1B1 ADRB2 HNRNPAB ANKS6 ADGRB1 TNNI3K NGF SHC3 MAPK14 EGR3 TIAM1 STMN3 CAMK1 TLE1 RCAN1 MYOD1 MIB2 NRG1 CTSV NECTIN1 PAK2 ACVR1B SCRIB TRPV6 STK26
NTN4 BSX AMHR2 DGKZ FES FRAS1 HOXD3 CDH1 CD79B MAP2K2 MAPK3 NOTCH2 RXRG CAMKK2 NKX2-6 BRSK2 ITSN1 KDM6B NHERF1 TNK1 SHANK2 IGSF3 TBCE PIK3CB SH3RF1
GPA33 MARK4 SIN3A MRPS18B ACAP2 HES7 OTUD7B EGR2 TRH PDF PRKCB UTRN F2R FN1 MBNL3 PHKG1 INHBA NOTCH4 ITGA5 IRX5 PRLR RAF1 TBX2 HDAC6 STK31
NFKBIB ITGAM EMX1 TRAF4 EFNA2 GCLC CHRND KLK7 NPY1R FGF19 HLX CDKN2D CARTPT NRAS PTPRF STKLD1 JAK3 GRIN2B PDE3B CAMTA1 PAK3 RIPK2 EZR NR2F1 PTK2B
NTRK2 ITGA8 YES1 GATA6 TRIB2 CHN2 CADM4 ESRP1 RET CADM1 MBP PLK3 TBK1 GHR GBX2 PRKG2 APOBEC1 CBLC MCF2L MIA2 RASA3 PDE4C ARHGEF37 MAP3K2 CBLL1
GPANK1 PLXNA1 MYLK3 EIF1AX DTX1 ADRA2C F7 DCLK2 DNAJA1 CSNK1D CANX SNX27 ANKS3 TONSL PILRB ACVR2A NKX2-3 PTCH1 AURKA CDK5R1 NOBOX RTN4 SH2B2 EPHA2 ARHGDIG
OPRD1 FOXA1 THY1 RAE1 PDLIM3 TRIB1 CDK2 DLX2 CLOCK INS B2M SH2D6 CD28 ECT2 FANK1 MARK1 PLS3 TNFRSF11A DCLK3 CRX TEK HLA-B MAST4 YWHAQ STAT3
DAPP1 SH3TC1 CDK1 PRKACB JAML PLXNB1 SIX4 ASB15 PLCG1 ANKMY1 IRX4 SOX8 MAP3K19 ITGAV ARHGEF7 NCOR2 MAPK1 SBK1 USH1G STAR SORBS3 TNFRSF21 FGF8 PTPRZ1 KCNQ1
FRMPD1 APOA1 LIMA1 NRG3 MATK EPHA8 INHBB DSCAML1 NFKBIE CD74 DNAJB11 ROCK2 BIRC7 ADGRB2 BMPR1B NOTCH3 ARHGDIB ANKDD1A LMTK1 MAP3K14 RIPK3 HOXB13 CCNB1 GDNF WNT1
GABBR1 ITLN1 NFKBID BIN1 COL1A1 CSF1 AURKC ROR2 HNRNPA2B1 KDR AGAP11 SIGLEC15 STYK1 CACNA1A LCK BTC PAX7 FGFR2 PHIP POU3F1 EFNB1 UGT8 NOG VEGFB TNF
GATA2 IL1RAPL1 PPARA RPS6KA1 CAMK2G CTNNA1 HES1 GABPB2 PDGFA ASB9 TOR1AIP1 TESK2 IKBKE RHOA DBH GUCY2F ZNF207 LMTK2 POMK FGF21 LBP TGM2 SALL1 ANKAR CBLB
BRCA1 HOXD10 CFTR MAST3 ANKRD34A CTSK ASB2 NGFR RNF10 STAT1 RARG MITF SNCA OVOL2 LDLRAP1 EPHB1 CAMK1D MYRF HLA-A HIPK2 UTS2R ZFYVE9 CDK4 UHMK1 ACAP1
PPBP IL6R NTM KSR1 THRA NEDD4 TCAP TRPA1 CDK8 DOK1 MYLK PTPRE ILDR1 SH2B3 MAP3K1 CSNK1G3 HNF1A ODF2L RPS6KA4 MPZL3 PPP1R12B LLGL2 SHF STK25 NTRK1
GH1 NFKBIZ CCND2 XRCC4 CELSR1 ARHGEF28 MAPK8IP1 ASPG SRMS CNKSR1 NCAN LMNA AGAP7P EGFR HS3ST2 BARHL1 PLK5 EPHA6 SVIL PER1 HCK LATS2 AMBP IRF6 SPP1
MAPK4 UNC5A CDH4 TGFB1 PLA2G1B LHX6 PPP1R13L MASP1 MST1R MAPKAPK2 NOTCH1 PPARGC1B ROR1 EDARADD GHRHR CDK14 CD82 KCNJ11 HSP90AA1 ANKRD42 ANKS1A HOXB9 TNS4 HTT NFKBIL1
FLT1 YWHAB PKMYT1 SNX13 CDC42BPB ASB16 PRSS8 ADORA1 PPARGC1A STRADA ERBB2 MAP4K2 MTSS2 ERN2 MMS19 PCSK9 NR4A2 DYRK3 MOG GRAP TSSK6 HIPK1 NF2 STRADB BGN
SLC1A3 UQCR10 KLK8 PRKCZ NEURL1 NEBL PIM3 FER ANK2 PACSIN1 EPHA7 CHRNA4 GDF2 MAPK11 PPP1R12C GRID2 NEK2 ATP5F1B XDH ANKRD9 SRPK2 IGFBP5 CDK13 ANKRD24 KANK3
GLI1 HOXA7 PLEKHA2 IRAK3 LHX4 MAPK12 CDK3 PPP1R16A PLA2G6 MET NECTIN4 FLT4 NOXA1 RPN1 SPINT1 BRCA2 FST LMX1A CRYAA CACNA1G DIPK2A ANKRD2 SHC1 SNTA1 IBTK
XRCC2 SLIT2 UBE2B HTR2A NKX2-2 JAK2 HSPA5 MRPS28 RGS4 HTR7 PLA2G10 AHSG POTED STAP1 GLRA1 BMP6 DVL1 TAOK3 IFNLR1 TRAF6 ERBB3 MAP3K11 DCC PPP1R27 GRM4
E2F4 CAPN10 YWHAE PARD3 CTLA4 PKIA GLI3 DAG1 DYRK2 EP300 PAX1 NEUROG3 MARK2 HAPLN1 CCNE1 MAP3K20 ANKRD22 WNT10A NOS2 GRB2 ASB12 HDAC1 CDKN2B TNIK ANKS4B
BCAR1 CELSR2 CILK1 MYC CDK15 TNS3 VAV3 ARX DNAJC5 NR2F2 CD244 DAPK3 MAP3K4 ASB7 MAG BRAF TGFBR1 PGR TEX14 NTN1 SKI MAP3K9 RPS6KB2 C2CD3 IKBKB
SGK3 CLIP3 B4GALT1 AP1M2 MAP2K1 KRT13 BSG MERTK STK39 RYK ADNP MKNK2 RGS3 GFRA3 ASB10 PDGFRA SLC31A1 ANKZF1 SOCS1 INPPL1 ZIC3 SH2D1A CTNNB1 HIPK4 LTK
PTCRA PTPN11 MAP2K7 HDAC9 NAB1 RASA2 ERN1 SYTL4 ASAP3 MAP2K3 INSRR NUAK2 LIMK1 PRKDC FYN HRH3 AGT BDNF LAMB1 IL22RA1 AGTR2 BCAR3 PDPK2P MINK1 TP73
ASB18 UNC5C GRAP2 PRKCD PRKCG PROC SH2D5 HBEGF KIT ADCY1 ABI1 SPRY1 PAK6 CD2AP TTBK1 SRPK3 CAMK4 CD274 CAMK2B CD7 INPP5D LIN28A DMD ITGA11 ACSL6
CAMK2D FRS2 MST1 DMPK INVS MAPK8IP2 ANKLE1 TSC2 TANC1 GIT1 ANKRD30B ITGB2 ZBTB18 LRRK2 AZU1 MDM2 GRB7 ANXA2 EIF2AK4 STK40 GABPB1 RASA4 ROCK1 ANKK1 NLK
ESPN CDK11A AGAP2 DYRK1A PCSK6 CXADR KALRN ITGA7 CACNB2 TRAV8-4 FUT8 ASCL1 NUMB IGKV3-20 GSK3B ADIPOR2 PIM2 PAK1 DEPTOR MOS NUMBL TNR ARAF BOC DBP
RTKN IL20RB ZMYND8 PPP1R13B MELK ELF5 SPP2 CDC7 NUDT12 YBX3 STAP2 MAST2 ESR2 INHA FASLG WNK1 WWP2 FLYWCH1 DLC1 CD164 GSTM3 GIP ENAM RELA SOCS7
YWHAZ DLX1 IGKV4-1 CAMKK1 DAB2 CAPN5 CAMK1G PTCD3 ASZ1 NEDD4L FGFRL1 STK32C NRG2 HOXD13 MMP20 AXIN2 ASAP1 AKT2 SORBS1 PLXNA3 KIDINS220 LIN7A CNKSR3 ARPP19 MEOX2
ADAM10 FGF5 CDKL5 TEC ITGA2 HSP90AB1 MUC1 GRAPL SPATA13 BMP4 DYRK4 PRKAA2 DDX3X NEK4 PSMD10 ARHGEF16 TLK2 PAX4 SIK1 CNR1 EPHA3 TRIB3 CD8A MEN1 SRC
NEK3 PIM1 STAT5A TGFB3 BTRC FKBP1A AGAP3 BARX1 EHMT2 PSKH2 PLCG2 MAP4K3 CDK18 NEK6 TBX3 LAMB2 PTEN CST3 EPHB3 SYT7 PLK2 MRPS25 AFG3L2 ANKRD17 SH2B1
SMPD3 MYO1E VWC2 CDK6 FOXP3 CSNK2A3 GSK3A TRIM28 PRKAA1 VCAN FRMPD4 ARHGEF19 ITCH STK3 SH3PXD2A ITGA1 NCK2 HOXB3 CDKL2 RND1 PRP4K INSR PHLDA3 SOCS4 L1CAM
ESR1 WNT16 MAP3K3 EIF2AK2 HCLS1 SOX2 POU3F2 EPHB2 TUBA4A WFS1 MYCBP2 CD8B HAPLN2 ACVR1 PKN1 BAG3 OSM SHD ACVRL1 NEK1 GUCY2D ALPK3 LIN7B CD44 FKBP4
CRKL TAOK2 AIFM1 ANKRD54 PIK3R1 AIDA HOXD9 IL20RA ULK4 ANKRD33B PAK5 CRK JAM3 LIG4 PML BCOR ITGA4 ANK1 CHD7 CISH HOMER1 PRDX3 FOXO4 PHKG2 AMH
THBS1 CSNK1E PKDCC PON2 IGSF10 IHH SNCB CIT TLE2 DIPK2B YWHAH IRAK1 TNFRSF11B MAP2K6 BCR TJP3 MAPK15 BMPR1A CDH13 WNK3 SIK2 ANKRD34B IGF1 RPH3AL PYGO2
IGFBP7 MAP3K7 HOXC13 NTN3 SIGLEC11 ADAM22 CDC42BPA CSRP3 KRAS BLNK TERF1 PROZ PRKD2 ALK RGS6 ITGB4 CASP6 IGSF8 ARHGAP32 ACER2 PDCD1 DLX6 APOA5 APPL1 EPHB4
LEF1 MYLK2 TRPC5 PRKCI VAV1 DNMBP VTN EPHA1 ARHGAP26 HDAC4 MIXL1 PRL HOXA5 CTNND1 SACK1H RHOQ ASIC2 PRKACA CD4 GLI2 NKX2-5
